Organism: Homo sapiens
Source: KEA3, BioGRID 2021 library
Content: binding partners from BioGRID

Interacting proteins (8):
NEDD4, TSPAN3, TRAF2, EFNB2, PRC1, ERBB2, DUSP21, STAT3

Kinase: EPHA5 (EPH receptor A5)
